GO term: cysteine-type peptidase activity
Species: Bos taurus
Database: Gene Ontology annotations
Description: Catalysis of the hydrolysis of peptide bonds in a polypeptide chain by a mechanism in which the sulfhydryl group of a cysteine residue at the active center acts as a nucleophile.
Identifier: GO:0008234
Parent terms: is a peptidase activity
Child terms with annotated genes: cysteine-type endopeptidase activity (61); cysteine-type deubiquitinase activity (85); pyroglutamyl-peptidase activity (3); deSUMOylase activity (5); ISG15-specific peptidase activity (1); gamma-glutamyl-peptidase activity (1); cysteine-type exopeptidase activity (7); deUFMylase activity (2); cysteine-type deNEDDylase activity (1)
Aspect: molecular function
Evidence codes: IBA biological aspect of ancestor; IEA electronic annotation; ISS sequence or structural similarity

Genes annotated directly (5):
- ATG4A (autophagy related 4A cysteine peptidase): enables, IEA; ISS
- BLMH (bleomycin hydrolase): enables, IBA
- CAPN3 (calpain 3): enables, IEA; ISS
- CTSH (cathepsin H): enables, IEA; ISS
- USP21 (ubiquitin specific peptidase 21): enables, ISS

Genes annotated directly: enables, IEA (52):
- ESPL1 (extra spindle pole bodies like 1, separase)
- CTSC (cathepsin C)
- CASP7 (caspase 7)
- CTSO (cathepsin O)
- CSTL1 (cystatin like 1)
- CAPN11 (calpain 11)
- CASP16 (caspase 16)
- UFSP1 (UFM1 specific peptidase 1)
- ATG4D (autophagy related 4D cysteine peptidase)
- CAPN14 (calpain 14)
- CASP9 (caspase 9)
- SENP6 (SUMO specific peptidase 6)
- SENP8 (SUMO peptidase family member, NEDD8 specific)
- CAPN5 (calpain 5)
- CTSV (cathepsin V)
- CTSF (cathepsin F)
- CAPN12 (calpain 12)
- OTULIN (OTU deubiquitinase with linear linkage specificity)
- SENP3 (SUMO specific peptidase 3)
- CAPN15 (calpain 15)
- CASP6 (caspase 6)
- TINAG (tubulointerstitial nephritis antigen)
- ATG4C (autophagy related 4C cysteine peptidase)
- SENP1 (SUMO specific peptidase 1)
- SENP7 (SUMO specific peptidase 7)
- CTSB (cathepsin B)
- CTSL (cathepsin L)
- ATG4B (autophagy related 4B cysteine peptidase)
- CAPN10 (calpain 10)
- CTSK (cathepsin K)
- SENP5 (SUMO specific peptidase 5)
- TINAGL1 (tubulointerstitial nephritis antigen like 1)
- CTSS (cathepsin S)
- CASP2 (caspase 2)
- LOC782385 (sentrin-specific protease 8)
- CAPN13 (calpain 13)
- USP27X (ubiquitin specific peptidase 27 X-linked)
- CTSW (cathepsin W)
- CFLAR (CASP8 and FADD like apoptosis regulator)
- USP43 (ubiquitin specific peptidase 43)
- CAPN8 (calpain 8)
- LOC515736 (uncharacterized LOC515736)
- SENP2 (SUMO specific peptidase 2)
- CASP14 (caspase 14)
- CASP4 (caspase 4, apoptosis-related cysteine peptidase)
- CASP3 (caspase 3)
- CASP1 (caspase 1)
- CAPN7 (calpain 7)
- A0A3Q1MS79
- USP31 (ubiquitin specific peptidase 31)
- CASP8 (caspase 8)
- CTSZ (cathepsin Z)

Further genes annotated to more specific terms (98):
A0A3Q1MC38 A0AAF6Z7L1 A0AAF6ZDH4 ADGB ATXN3 BAP1 BRCC3 CAPN1 CAPN2 CAPNS1 CYLD DESI2 EIF3F GGH HINT1 JOSD1 JOSD2 LGMN LOC112446467 LOC790134 MALT1 MINDY1 MINDY2 MINDY3 MINDY4
MINDY4B OTUB1 OTUB2 OTUD1 OTUD3 OTUD4 OTUD5 OTUD6A OTUD6B OTUD7A OTUD7B PGPEP1 PGPEP1L PIGK SCRN1 SCRN2 SCRN3 TNFAIP3 TRHDE UCHL1 UCHL3 UCHL5 UFSP2 USP1 USP10
USP11 USP12 USP13 USP14 USP15 USP16 USP18 USP19 USP2 USP20 USP22 USP24 USP25 USP26 USP28 USP3 USP30 USP32 USP33 USP34 USP35 USP36 USP37 USP38 USP39
USP4 USP40 USP42 USP44 USP45 USP46 USP47 USP48 USP49 USP5 USP50 USP53 USP54 USP7 USP8 USP9X USP9Y USPL1 VCPIP1 YOD1 ZC3H12A ZRANB1 ZUP1
